Relations of Homo sapiens NTRK2 in curated interaction databases, through Pathway Commons

NTRK2 interacts with ABLIM1 (IntAct/BioGRID) [PMID 35384245]; ACBD3 (IntAct/BioGRID) [PMID 35384245]; ADGRL2 (IntAct/BioGRID) [PMID 35384245]; AIP (IntAct/BioGRID) [PMID 35384245]; ANKRD26 (IntAct/BioGRID) [PMID 35384245]; AP1B1 (IntAct/BioGRID) [PMID 21988832]; APPL1 (IntAct/BioGRID) [PMID 35384245]; ARHGAP32 (IntAct/BioGRID) [PMID 35384245]; ARHGEF10 (IntAct/BioGRID) [PMID 35384245]; ATP2B1 (IntAct/BioGRID) [PMID 35384245]; BDNF (DIP/BioGRID) [PMID 9312147, 11855816, 21651720]; CALM1 (BioGRID) [PMID 35384245]; CALM2 (IntAct/BioGRID) [PMID 35384245]; CALM3 (BioGRID) [PMID 35384245]; CBARP (IntAct/BioGRID) [PMID 35384245]; CCDC8 (IntAct/BioGRID) [PMID 35384245]; CCDC88A (IntAct/BioGRID) [PMID 35384245]; CDC37 (IntAct/BioGRID) [PMID 35384245]; CDCA3 (IntAct/BioGRID) [PMID 35384245]; CENPH (IntAct/BioGRID) [PMID 35384245]; CNNM3 (IntAct/BioGRID) [PMID 35384245]; DCAF6 (BioGRID) [PMID 36688959]; DLG4 (IntAct/DIP) [PMID 23424281]; DLG5 (IntAct/BioGRID) [PMID 35384245]; DOK5 (HPRD) [PMID 16647839].
NTRK2 interacts with DSC2 (IntAct/BioGRID) [PMID 35384245]; DST (IntAct/BioGRID) [PMID 35384245]; DTNA (IntAct/BioGRID) [PMID 35384245]; DYNLL1 (HPRD) [PMID 11157096]; DZIP1 (IntAct/BioGRID) [PMID 35384245]; EGFR (IntAct/BioGRID) [PMID 24658140, 25402006, 31980649]; EPB41L5 (IntAct/BioGRID) [PMID 35384245]; EPHA2 (IntAct/BioGRID) [PMID 35384245]; ERBB2 (BioGRID) [PMID 30898150]; ERBB4 (BioGRID) [PMID 25052836]; ERBIN (IntAct/BioGRID) [PMID 35384245]; FAM131B (BioGRID) [PMID 35384245]; FAM135A (IntAct/BioGRID) [PMID 35384245]; FAM171A1 (IntAct/BioGRID) [PMID 35384245]; FAM171A2 (IntAct/BioGRID) [PMID 35384245]; FAM171B (IntAct/BioGRID) [PMID 35384245]; FLOT2 (IntAct/BioGRID) [PMID 35384245]; FRS2 (IntAct/BioGRID) [PMID 10092678, 35384245]; FTSJ1 (IntAct/BioGRID) [PMID 35384245]; FYN (BioGRID/HPRD) [PMID 9648856]; GAB1 (IntAct/BioGRID) [PMID 35384245]; GIPC1 (BioGRID/HPRD) [PMID 11251075]; GNAI3 (IntAct/BioGRID) [PMID 35384245]; GNB1 (IntAct/BioGRID) [PMID 35384245]; GOPC (IntAct/BioGRID) [PMID 35384245].
NTRK2 interacts with GORASP2 (IntAct/BioGRID) [PMID 35384245]; GPRIN3 (IntAct/BioGRID) [PMID 35384245]; GRB10 (BioGRID) [PMID 19166614]; GRB2 (IntAct/BioGRID) [PMID 35384245]; GRIN1 (BioGRID) [PMID 26253177]; HGS (IntAct/BioGRID) [PMID 35384245]; HMGCS1 (BioGRID) [PMID 19953087]; HSP90AA1 (BioGRID) [PMID 22939624]; HSP90AB1 (IntAct) [PMID 22939624]; HSPA1A (BioGRID) [PMID 35384245]; HSPA1B (BioGRID) [PMID 35384245]; HSPA7 (BioGRID) [PMID 35384245]; JPH1 (IntAct/BioGRID) [PMID 35384245]; KCNA3 (BioGRID) [PMID 19166614]; KIDINS220 (IntAct/BioGRID/HPRD) [PMID 15167895, 35384245]; LLGL1 (IntAct/BioGRID) [PMID 35384245]; LRBA (IntAct/BioGRID) [PMID 35384245]; LSR (IntAct/BioGRID) [PMID 35384245]; MARK3 (IntAct/BioGRID) [PMID 35384245]; MB21D2 (IntAct/BioGRID) [PMID 35384245]; MINK1 (IntAct/BioGRID) [PMID 35384245]; MPRIP (IntAct/BioGRID) [PMID 35384245]; MYO6 (IntAct/BioGRID) [PMID 35384245]; NCK1 (IntAct/BioGRID/HPRD) [PMID 12074588, 35384245]; NCK2 (BioGRID) [PMID 12074588].
NTRK2 interacts with NDFIP1 (BioGRID) [PMID 29911254]; NGFR (BioGRID) [PMID 28821608]; NISCH (IntAct/BioGRID) [PMID 35384245]; NMNAT1 (IntAct/BioGRID) [PMID 21988832]; NOS1AP (IntAct/BioGRID) [PMID 35384245]; NOTCH2 (IntAct/BioGRID) [PMID 35384245]; NR3C1 (IntAct/DIP) [PMID 19126684]; NTF3 (BioGRID/HPRD) [PMID 8621424]; NTF4 (BIND/IntAct/BioGRID/HPRD) [PMID 10631974, 11738045, 11855816, 25241761, 29997244]; NTRK3 (IntAct/BioGRID) [PMID 35384245]; OCLN (IntAct/BioGRID) [PMID 35384245]; PACSIN2 (IntAct/BioGRID) [PMID 35384245]; PARD3 (IntAct/BioGRID) [PMID 35384245]; PDXDC1 (IntAct/BioGRID) [PMID 35384245]; PEAK1 (IntAct/BioGRID) [PMID 35384245]; PHLDB3 (IntAct/BioGRID) [PMID 35384245]; PIK3CB (IntAct/BioGRID) [PMID 35384245]; PIK3R1 (IntAct/BioGRID) [PMID 12074588, 35384245]; PIK3R2 (IntAct/BioGRID) [PMID 35384245]; PIK3R3 (IntAct/BioGRID) [PMID 35384245]; PKHD1 (BioGRID) [PMID 35384245]; PKM (IntAct) [PMID 24606918]; PKP2 (IntAct/BioGRID) [PMID 35384245]; PLCG1 (IntAct/BioGRID/HPRD) [PMID 10092678, 12074588, 12419535, 26253177, 35384245]; PLCH1 (IntAct/BioGRID) [PMID 35384245].
NTRK2 interacts with POLR2G (IntAct/BioGRID) [PMID 21988832]; PPFIA1 (IntAct/BioGRID) [PMID 35384245]; PPFIBP1 (IntAct/BioGRID) [PMID 35384245]; PRKCI (IntAct/BioGRID) [PMID 35384245]; PRKN (BioGRID) [PMID 35256949]; PSTPIP2 (IntAct/BioGRID) [PMID 35384245]; PTPN1 (BioGRID/HPRD) [PMID 12237455, 25288805]; PTPN11 (IntAct/BioGRID/HPRD) [PMID 10386953, 35384245]; PTPN13 (IntAct/BioGRID) [PMID 35384245]; RAB11FIP5 (IntAct/BioGRID) [PMID 35384245]; RANBP9 (BioGRID) [PMID 20403074]; RASGRF1 (HPRD) [PMID 15513915]; RPS27A (HPRD) [PMID 16701206]; SEC23B (IntAct/BioGRID) [PMID 35384245]; SEC24B (IntAct/BioGRID) [PMID 35384245]; SH2B1 (BioGRID/HPRD) [PMID 9856458, 12074588]; SH2B2 (HPRD) [PMID 9856458]; SHC1 (BioGRID/HPRD) [PMID 10092678, 12419535, 26253177, 28213521]; SHC2 (HPRD) [PMID 12006576]; SHC3 (BioGRID/HPRD) [PMID 9507002, 12074588, 19166614]; SHC4 (BioGRID) [PMID 28213521]; SLC20A2 (IntAct/BioGRID) [PMID 35384245]; SLC4A7 (IntAct/BioGRID) [PMID 35384245]; SLC6A15 (IntAct/BioGRID) [PMID 35384245]; SNCA (BioGRID) [PMID 28923922].
NTRK2 interacts with SOCS2 (BioGRID) [PMID 29881947]; SORT1 (IntAct/BioGRID) [PMID 21102451]; SPRY4 (IntAct/BioGRID) [PMID 35384245]; SQSTM1 (BioGRID/HPRD) [PMID 12471037, 18457658]; STAM2 (IntAct/BioGRID) [PMID 35384245]; STEAP3 (IntAct/BioGRID) [PMID 35384245]; TNK2 (BioGRID) [PMID 23598414]; TRAF6 (BioGRID/HPRD) [PMID 18457658]; TRIOBP (IntAct/BioGRID) [PMID 35384245]; TRIP11 (IntAct/BioGRID) [PMID 35384245]; UBA52 (HPRD) [PMID 16701206]; UBB (HPRD) [PMID 16701206]; UBC (HPRD) [PMID 16701206]; UBIAD1 (IntAct/BioGRID) [PMID 35384245]; USP6NL (IntAct/BioGRID) [PMID 35384245]; USP8 (BioGRID) [PMID 33288548]; VANGL1 (IntAct/BioGRID) [PMID 35384245]; VAPB (IntAct/BioGRID) [PMID 35384245]; VPS35 (IntAct) [PMID 24980502]; WDR6 (IntAct/BioGRID) [PMID 35384245]; XPR1 (IntAct/BioGRID) [PMID 35384245]; ZDHHC5 (IntAct/BioGRID) [PMID 35384245]; ZFYVE9 (IntAct/BioGRID) [PMID 35384245].